Organism: Xenopus laevis
Source: Gene Ontology annotations
Aspect: molecular function
Evidence codes: IEA electronic annotation

Genes annotated directly (3):
- apbb2.L (amyloid beta precursor protein binding family B member 2 L homeolog): enables, IEA
- apbb1.L (amyloid beta (A4) precursor protein-binding, family B, member 1 (Fe65) L homeolog): enables, IEA
- apbb2.S (amyloid beta precursor protein binding family B member 2 S homeolog): enables, IEA

GO term: amyloid-beta binding
Binding to an amyloid-beta peptide/protein.
Identifier: GO:0001540
Synonyms: beta-amyloid binding
Parent terms: is a peptide binding
